Uric acid (URA)
Therapeutic Target Database, successful target



Drugs by highest clinical status
Approved: Pegloticase (modulator)
Phase 1: Pegadricase (modulator)
